Organism: Homo sapiens
Source: Enrichr library ARCHS4 TFs Coexp
Set type: genes whose expression correlates most with the named gene across public RNA-seq samples
Resource: http://amp.pharm.mssm.edu/archs4

Genes (299):
ADAT1, CNOT4, DDX5, DIMT1, COL20A1, ZNF627, ZNF611, S1PR2, MLLT11, TUBA1A, NPAP1, SLITRK1, CBX1P3, ZNF83, CFL1P1, GRIA2, FCF1P7, TRIM46, INTS4P2, STK4, KDM3A, GSTA4, ZNF292, GVINP1, SLC14A2,
ELP2, BBS7, ANKS1B, APBB2, MGAT4EP, AP000769.1, DDX10P1, BMS1P4, SYN3, LIG4, NREP, MAGI2, BRWD1, EEF1GP7, TMEM14EP, RTN1, RP11-508N22.9, SPATA6L, TBCK, AC004076.7, WASHC4, VN1R1, RSPRY1, LGR6, KLHL11,
C11orf42, RLF, RALYL, MAGED4B, RPL23AP32, NOTCH2NLA, SMURF2P1, ZNF154, ERCC6L2, NHLRC1, CD200, MAP3K15, ELOCP33, ATRIP, GGNBP2, EP400P1, SETMAR, RRN3P1, SMG1P2, RP11-835E18.4, ZKSCAN4, RAB2A, ZKSCAN1, ZNF776, SMCHD1,
ZFP90, WSB1, SOX11, CSGALNACT2, SSH2, ACAP2, RP11-17M15.2, RP11-266K4.1, HMGCR, VPS13B, RP11-613M10.8, TCP11L2, ZNF821, SHOC2, ITK, SIRPB1, BTF3L4, RP11-757G14.3, ABCD2, RP11-15B24.5, N4BP2L2, GPR149, CNTNAP5, ZDHHC11B, VSTM2A,
RPSAP21, NRADDP, PDK1, RP11-526D8.11, REV3L, CTB-60B18.10, ARMCX5, GGNBP1, XRN1, GTPBP10, RICTOR, SLFN12L, AL023806.1, COQ7, AASDHPPT, TLL2, C1orf21, NAA25, ATP1B1P1, ATF2, VAV2, CALM2, ZNF286A, TMEM260, ATP6V1A,
VPS53, ARPC4-TTLL3, RUFY2, EIF2S3B, NAIF1, PCDHA4, EPS15P1, GIGYF2, YWHAQ, SANBR, RC3H1, CTD-2179L22.1, AGTPBP1, PCDHA2, TUT7, RBM33, PARP8, KIAA0825, CEP170P1, ZNF91, UBR2, CXADR, ZNF100, ROCK1, ZNF124,
CCDC90B, KMT2E, WASF1, PCDHGA3, SETP20, B3GALT2, TUBB2BP1, ANKRD36C, CASS4, DDX55P1, TM2D3, MORC3, OVCA2, E2F3P1, TUBB2B, GSTM2, BIRC2, NOL4, HSDL1, TANK, RP11-453N18.1, JAK2, TSLIG2, RP11-271C24.3, KLC1,
ERBIN, FNBP1L, LYST, NSD3, TUBB2A, NOP56P2, RGL4, ZNF540, ZFP28, FSTL5, CYRIA, ASB4, PIGG, TCAF1P1, ZNF230, KLHL7, RP11-80I15.1, SOCS4, ZNF708, ZNF737, GAPDHP39, ZNF135, TTC3, ATXN1, WDR47,
BMS1P2, C8orf89, GNAI3, HERC1, TERF2IP, RP11-436M15.1, MAPK8, ATM, PMPCB, RP11-696L21.2, ADAM17, FRYL, BLTP3B, ZNF226, GCSAML, USP15, ZSCAN25, RP3-449O17.1, HTRA4, CCDC144NL, SNRK, TIPARP, TUBB3, SCAMP1, ANKRD44,
HDX, STX12, TRO, BLCAP, CEP170, DIRAS3, ERV3-1, ARL2BP, NEK1, ZNF585A, ATF7IP, C5orf24, ATAT1, DIPK1A, ST8SIA2, LRRTM2, ZNF648, HSPA13, EPHA7, AL034550.1, NDUFA5, GABRA3, HELB, PCDHB2, AGGF1P2,
ZNF429, CRPPA, XKR6, TEX9, RP11-680L20.1, COBL, SCLT1, RNF216, FGF13, LCOR, CCSER1, DAAM1, KLF7, NBPF15, STH, NEUROD6, CASP3, GNG2, PKIA, RP11-455G16.1, NYAP2, C18orf32, DCC, CYLD, RP11-5P18.10,
RHOXF1P1, RP11-203I2.2, ZNF583, CRMP1, MARCHF6, ZNF182, AMN1, ARX, PDE6D, NECAP1, GPBP1, TMEM35A, KLF12, KDM5A, EIF4G2, RP11-453E17.3, DELEC1, AC007326.1, ELF2, RP11-315D13.1, MED23, SARAF, KIFAP3, OR8S1

Gene set: ZNF699 human tf ARCHS4 coexpression
